Organism: Rattus norvegicus
Source: Gene Ontology annotations
Aspect: biological process
Evidence codes: IEA electronic annotation; ISO sequence orthology

Genes annotated directly (4):
- Syne2 (spectrin repeat containing nuclear envelope protein 2): involved in, ISO
- Sun2 (Sad1 and UNC84 domain containing 2): involved in, IEA; ISO
- Get4 (guided entry of tail-anchored proteins factor 4): involved in, IEA
- Sun1 (Sad1 and UNC84 domain containing 1): involved in, IEA; ISO

GO term: nucleokinesis involved in cell motility in cerebral cortex radial glia guided migration
The microtubule-mediated movement of the nucleus that is required for the movement of cells along radial glial fibers as a component of the process of cerebral cortex glial-mediated radial cell migration.
Identifier: GO:0021817
Synonyms: nucleokinesis involved in cell locomotion in cerebral cortex glial-mediated radial migration
Parent terms: is a nuclear migration along microtubule; part of modulation of microtubule cytoskeleton involved in cerebral cortex radial glia guided migration
